Organism: Homo sapiens
Source: Harmonizome dataset GO Biological Process Annotations 2015
Set type: biological process

Genes (118):
ABLIM1, ABLIM3, ACTR2, AHI1, ARL13B, ARL6, ATP6V0D1, ATP6V1D, B9D1, B9D2, BBIP1, BBOF1, BBS1, BBS10, BBS2, BBS4, BBS5, BBS7, BBS9, C2CD3, CC2D2A, CCDC28B, CCNO, CELSR2, CELSR3,
CEP126, CEP162, CEP164, CEP20, CEP250, CEP290, CEP41, CEP83, CEP89, CFAP263, CILK1, CPLANE2, DNAAF1, DNAAF11, DNAAF3, DNAI2, DYNC2H1, DYNC2LI1, DZIP1, DZIP1L, E2F4, FAM161A, FBF1, FLNA, FNBP1L,
FOXJ1, FUZ, HYDIN, IFT122, IFT140, IFT172, IFT20, IFT25, IFT38, IFT46, IFT54, IFT56, IFT57, IFT70A, IFT70B, IFT74, IFT80, IFT81, INTU, IQCB1, KIAA0586, KIF24, KIF27, KIF3A, LAMA5,
MCIDAS, MKKS, MKS1, NEK1, NME5, OCRL, ONECUT1, ONECUT2, PCM1, PCNT, PKHD1, POC1B, RAB17, RAB1A, RAB23, RAB8A, RAB8B, RFX3, RFX4, RPGR, RPGRIP1L, SCLT1, SEPTIN2, SNX10, SPAG16,
SSX2IP, STK36, TCTN2, TMEM107, TMEM138, TMEM17, TMEM216, TMEM231, TMEM237, TMEM67, TTBK2, TTC8, TTLL3, VANGL2, WDPCP, WDR19, WDR35, ZMYND10

Gene set: cilium assembly
The assembly of a cilium, a specialized eukaryotic organelle that consists of a filiform extrusion of the cell surface. Each cilium is bounded by an extrusion of the cytoplasmic membrane, and contains a regular longitudinal array of microtubules, anchored basally in a centriole. (Gene Ontology, GO_0042384)
Link: http://amigo.geneontology.org/amigo/term/GO:0042384
